Organism: Homo sapiens
Source: miEAA, MNDR precursor

microRNAs (12):
- hsa-mir-1184-1
- hsa-mir-124-2
- hsa-mir-124-3
- hsa-mir-151a
- hsa-mir-1972-1
- hsa-mir-203a
- hsa-mir-371a
- hsa-mir-451a
- hsa-mir-486-1
- hsa-mir-509-1
- hsa-mir-663a
- hsa-mir-664a

microRNA set: Muscular Dystrophies
